Organism: Homo sapiens
Source: Harmonizome dataset DisGeNET Gene-Disease Associations
Set type: disease
Association: gene-disease associations curated from genetic association studies
Measurement: genetic association by data aggregation from genome-wide association and other genetic association studies

Genes (46):
- ADCYAP1R1 (ADCYAP receptor type I)
- FBXO7 (F-box protein 7)
- MEFV (MEFV innate immunity regulator, pyrin)
- PSMG1 (proteasome assembly chaperone 1)
- DIO2 (iodothyronine deiodinase 2)
- TAC1 (tachykinin precursor 1)
- WNT11 (Wnt family member 11)
- CXCL8 (C-X-C motif chemokine ligand 8)
- KLF6 (KLF transcription factor 6)
- CCL7 (C-C motif chemokine ligand 7)
- ALB (albumin)
- CHUK (component of inhibitor of nuclear factor kappa B kinase complex)
- GUCY2C (guanylate cyclase 2C)
- RIPK4 (receptor interacting serine/threonine kinase 4)
- ACTB (actin beta)
- NGF (nerve growth factor)
- KITLG (KIT ligand)
- AVP (arginine vasopressin)
- ABCB1 (ATP binding cassette subfamily B member 1)
- IL10 (interleukin 10)
- IRF6 (interferon regulatory factor 6)
- EZR (ezrin)
- NPR3 (natriuretic peptide receptor 3)
- GJB2 (gap junction protein beta 2)
- SPP1 (secreted phosphoprotein 1)
- ADCYAP1 (adenylate cyclase activating polypeptide 1)
- IFNG (interferon gamma)
- MZB1 (marginal zone B and B1 cell specific protein)
- PRKN (parkin RBR E3 ubiquitin protein ligase)
- B3GLCT (beta 3-glucosyltransferase)
- POFUT2 (protein O-fucosyltransferase 2)
- NHLH1 (nescient helix-loop-helix 1)
- NCOR2 (nuclear receptor corepressor 2)
- FAS (Fas cell surface death receptor)
- CBLL2 (Cbl proto-oncogene like 2)
- DST (dystonin)
- PCNA (proliferating cell nuclear antigen)
- MMP9 (matrix metallopeptidase 9)
- MUL1 (mitochondrial E3 ubiquitin protein ligase 1)
- CRH (corticotropin releasing hormone)
- CRHR2 (corticotropin releasing hormone receptor 2)
- CCL21 (C-C motif chemokine ligand 21)
- AVPR2 (arginine vasopressin receptor 2)
- AQP2 (aquaporin 2)
- DIO1 (iodothyronine deiodinase 1)
- DUSP2 (dual specificity phosphatase 2)

Set: Popliteal Pterygium Syndrome
NT MGI. (Human Disease Ontology, DOID_0060055)
Link: https://www.disgenet.org/browser/0/1/0/C0265259
